Organism: Homo sapiens
Source: DISEASES (Jensen lab), knowledge channel; confidence from 1 to 5

Genes annotated directly (1):
- FGD1 (FYVE, RhoGEF and PH domain containing 1): confidence 5, MedlinePlus

Term: Aarskog syndrome
A syndrome characterized by facial, limbs and genital anomalies, and a disproportionate acromelic short stature.
Identifier: DOID:0111824
Synonyms: Aarskog disease; Aarskog-Scott syndrome; AAS; Facio-Digito-Genital Dysplasia; faciodigitogenital syndrome; faciogenital dysplasia
Parent terms: is a congenital heart disease; is a syndrome; is a Congenital Hand Deformities; is a Dwarfism
Child terms with annotated genes: X-linked Aarskog syndrome (1)
